Gene set: Human papillomavirus type 56 envelope protein (gene: E2)
Species: Homo sapiens
Database: Enrichr library Virus-Host PPI P-HIPSTer 2020
Set type: human proteins that interact, or are predicted to interact, with a virus or viral protein
Resource: http://phipster.org/

Genes (37):
- ARHGEF11 (Rho guanine nucleotide exchange factor 11)
- ARHGEF4 (Rho guanine nucleotide exchange factor 4)
- ATM (ATM serine/threonine kinase)
- BAG3 (BAG cochaperone 3)
- CD8A (CD8 subunit alpha)
- CDK2 (cyclin dependent kinase 2)
- CSNK2A1 (casein kinase 2 alpha 1)
- CTNNB1 (catenin beta 1)
- DAAM1 (dishevelled associated activator of morphogenesis 1)
- DIAPH1 (diaphanous related formin 1)
- ENAH (ENAH actin regulator)
- EVL (Enah/Vasp-like)
- EZR (ezrin)
- FASLG (Fas ligand)
- FMNL1 (formin like 1)
- FN1 (fibronectin 1)
- GRB2 (growth factor receptor bound protein 2)
- GSK3B (glycogen synthase kinase 3 beta)
- LILRB1 (leukocyte immunoglobulin like receptor B1)
- PDE4D (phosphodiesterase 4D)
- PFAS (phosphoribosylformylglycinamidine synthase)
- RB1 (RB transcriptional corepressor 1)
- RBL1 (RB transcriptional corepressor like 1)
- RBL2 (RB transcriptional corepressor like 2)
- SFN (stratifin)
- SRC (SRC proto-oncogene, non-receptor tyrosine kinase)
- SRPK2 (SRSF protein kinase 2)
- STAT1 (signal transducer and activator of transcription 1)
- STAT3 (signal transducer and activator of transcription 3)
- VARS1 (valyl-tRNA synthetase 1)
- WASF1 (WASP family member 1)
- YWHAB (tyrosine 3-monooxygenase/tryptophan 5-monooxygenase activation protein beta)
- YWHAE (tyrosine 3-monooxygenase/tryptophan 5-monooxygenase activation protein epsilon)
- YWHAG (tyrosine 3-monooxygenase/tryptophan 5-monooxygenase activation protein gamma)
- YWHAH (tyrosine 3-monooxygenase/tryptophan 5-monooxygenase activation protein eta)
- YWHAQ (tyrosine 3-monooxygenase/tryptophan 5-monooxygenase activation protein theta)
- YWHAZ (tyrosine 3-monooxygenase/tryptophan 5-monooxygenase activation protein zeta)
